Organism: Mus musculus
Source: MSigDB 2026.2.Mm, Mammalian Phenotype Ontology

Members (17):
Cfl1, Chd7, Colgalt1, Csk, Ctbp2, Ctnnal1, Dnm1l, Eloa, Folr1, G6pdx, Hesx1, Isl1, Lep, Otx2, Pak4, Tulp3, Vcl

Gene list: MP_DECREASED_EMBRYONIC_NEUROEPITHELIUM_THICKNESS
reduced width of the epithelial cell layer that lines the neural tube and develops into the nervous system and into the neural crest cells
Exact source: MP:0012703
